Organism: Homo sapiens
Source: Harmonizome dataset GWASdb SNP-Phenotype Associations
Set type: phenotype
Association: gene-phenotype associations by manual GWAS curation
Measurement: genetic association by data aggregation from genome-wide association and other genetic association studies

Genes (49):
- HLA-DRA (major histocompatibility complex, class II, DR alpha)
- NOTCH4 (notch receptor 4)
- HLA-DPA1 (major histocompatibility complex, class II, DP alpha 1)
- STAT4 (signal transducer and activator of transcription 4)
- TNPO3 (transportin 3)
- PSORS1C1 (psoriasis susceptibility 1 candidate 1)
- AGER (advanced glycosylation end-product specific receptor)
- TNXB (tenascin XB)
- CD247 (CD247 molecule)
- TNIP1 (TNFAIP3 interacting protein 1)
- HLA-DPB1 (major histocompatibility complex, class II, DP beta 1)
- RELN (reelin)
- SOX5 (SRY-box transcription factor 5)
- HSPA1L (heat shock protein family A (Hsp70) member 1 like)
- WHR1 (winged helix repair factor 1)
- HLA-DQB2 (major histocompatibility complex, class II, DQ beta 2)
- ZNF383 (zinc finger protein 383)
- MSH5 (mutS homolog 5)
- GRB10 (growth factor receptor bound protein 10)
- TSBP1 (testis expressed basic protein 1)
- PRRC2A (proline rich coiled-coil 2A)
- OPCML (opioid binding protein/cell adhesion molecule like)
- ZNF527 (zinc finger protein 527)
- CDH18 (cadherin 18)
- DYSF (dysferlin)
- SMAD3 (SMAD family member 3)
- CNDP2 (carnosine dipeptidase 2)
- DGKQ (diacylglycerol kinase theta)
- RBMS3 (RNA binding motif single stranded interacting protein 3)
- ASAP1 (ArfGAP with SH3 domain, ankyrin repeat and PH domain 1)
- ZNF423 (zinc finger protein 423)
- SLIT3 (slit guidance ligand 3)
- GALNT17 (polypeptide N-acetylgalactosaminyltransferase 17)
- CACNA2D1 (calcium voltage-gated channel auxiliary subunit alpha2delta 1)
- SFSWAP (splicing factor SWAP)
- ARMC9 (armadillo repeat containing 9)
- TSPAN16 (tetraspanin 16)
- IRAK2 (interleukin 1 receptor associated kinase 2)
- NOL10 (nucleolar protein 10)
- CHODL (chondrolectin)
- NPAS3 (neuronal PAS domain protein 3)
- ZNF585A (zinc finger protein 585A)
- C1QB (complement C1q B chain)
- CDYL2 (chromodomain Y like 2)
- SUSD3 (sushi domain containing 3)
- CADPS2 (calcium dependent secretion activator 2)
- FBXO32 (F-box protein 32)
- HPGDS (hematopoietic prostaglandin D synthase)
- IL12RB2 (interleukin 12 receptor subunit beta 2)

Gene list: abnormality of the stapes
An abnormality of the stapes, a stirrup-shaped ossicle in the middle ear. (Human Phenotype Ontology, HP_0008628)
Link: http://jjwanglab.org/gwasdb/gwasdb2/gwasdb2/go_trait/HP:0008628
